Organism: Bos taurus
Source: Gene Ontology annotations
Aspect: molecular function
Evidence codes: IEA electronic annotation

Genes annotated directly (1):
- LDHD: enables, IEA

Further genes annotated to more specific terms (6):
LDHC, A0A3Q1LY19, A0A3Q1M4R3, LDHB, LDHA, LDHAL6B

GO term: lactate dehydrogenase activity
Catalysis of the reaction: lactate + NAD+ = H+ + NADH + pyruvate.
Identifier: GO:0004457
Parent terms: is a oxidoreductase activity, acting on CH-OH group of donors
Child terms with annotated genes: D-lactate dehydrogenase activity (1); L-lactate dehydrogenase activity (6)
